Cytotoxic CD4+ T cell, Liver
Homo sapiens, CellMarker 2.0

Cell Ontology: CL:0000934
Papers: Landscape of Infiltrating T Cells in Liver Cancer Revealed by Single-Cell Sequencing. Cell 2017 (PMID 28622514)
Tissue: Liver
Condition: normal

Marker genes (93):
- CTSW (cathepsin W): single-cell sequencing (PMID 28622514)
- DSTN (destrin, actin depolymerizing factor): single-cell sequencing (PMID 28622514)
- GSTP1 (glutathione S-transferase pi 1): single-cell sequencing (PMID 28622514)
- SUN2 (Sad1 and UNC84 domain containing 2): single-cell sequencing (PMID 28622514)
- LPCAT1 (lysophosphatidylcholine acyltransferase 1): single-cell sequencing (PMID 28622514)
- CX3CR1 (C-X3-C motif chemokine receptor 1): single-cell sequencing (PMID 28622514)
- HOPX (HOP homeobox): single-cell sequencing (PMID 28622514)
- A2M (alpha-2-macroglobulin): single-cell sequencing (PMID 28622514)
- GLUL (glutamate-ammonia ligase): single-cell sequencing (PMID 28622514)
- TTC16 (tetratricopeptide repeat domain 16): single-cell sequencing (PMID 28622514)
- VCL (vinculin): single-cell sequencing (PMID 28622514)
- GZMH (granzyme H): single-cell sequencing (PMID 28622514)
- GZMM (granzyme M): single-cell sequencing (PMID 28622514)
- AKR1C3 (aldo-keto reductase family 1 member C3): single-cell sequencing (PMID 28622514)
- NKG7 (natural killer cell granule protein 7): single-cell sequencing (PMID 28622514)
- C1orf21 (chromosome 1 open reading frame 21): single-cell sequencing (PMID 28622514)
- ABCA2 (ATP binding cassette subfamily A member 2): single-cell sequencing (PMID 28622514)
- SH3BP5 (SH3 domain binding protein 5): single-cell sequencing (PMID 28622514)
- PATL2 (PAT1 homolog 2): single-cell sequencing (PMID 28622514)
- TGFBR3 (transforming growth factor beta receptor 3): single-cell sequencing (PMID 28622514)
- FGR (FGR proto-oncogene, Src family tyrosine kinase): single-cell sequencing (PMID 28622514)
- GK5 (glycerol kinase 5): single-cell sequencing (PMID 28622514)
- SLC2A1 (solute carrier family 2 member 1): single-cell sequencing (PMID 28622514)
- ADRB2 (adrenoceptor beta 2): single-cell sequencing (PMID 28622514)
- FCGR3A (Fc gamma receptor IIIa): single-cell sequencing (PMID 28622514)
- PRSS23 (serine protease 23): single-cell sequencing (PMID 28622514)
- PTCH1 (patched 1): single-cell sequencing (PMID 28622514)
- LYAR (Ly1 antibody reactive): single-cell sequencing (PMID 28622514)
- CD244 (CD244 molecule): single-cell sequencing (PMID 28622514)
- ZEB2 (zinc finger E-box binding homeobox 2): single-cell sequencing (PMID 28622514)
- LOC100130872 (uncharacterized LOC100130872): single-cell sequencing (PMID 28622514)
- TMEM181 (transmembrane protein 181): single-cell sequencing (PMID 28622514)
- LINC00612 (long independently transcribed non-coding RNA 612): single-cell sequencing (PMID 28622514)
- CEP78 (centrosomal protein 78): single-cell sequencing (PMID 28622514)
- SPON2 (spondin 2): single-cell sequencing (PMID 28622514)
- PZP (PZP alpha-2-macroglobulin like): single-cell sequencing (PMID 28622514)
- MBP (myelin basic protein): single-cell sequencing (PMID 28622514)
- RAB29 (RAB29, member RAS oncogene family): single-cell sequencing (PMID 28622514)
- LILRB1 (leukocyte immunoglobulin like receptor B1): single-cell sequencing (PMID 28622514)
- PXN (paxillin): single-cell sequencing (PMID 28622514)
- KLRG1 (killer cell lectin like receptor G1): single-cell sequencing (PMID 28622514)
- POFUT4 (protein O-fucosyltransferase 4): single-cell sequencing (PMID 28622514)
- AHNAK (AHNAK nucleoprotein): single-cell sequencing (PMID 28622514)
- RUNX3 (RUNX family transcription factor 3): single-cell sequencing (PMID 28622514)
- PTGDS (prostaglandin D2 synthase): single-cell sequencing (PMID 28622514)
- CCL4 (C-C motif chemokine ligand 4): single-cell sequencing (PMID 28622514)
- RAP2B (RAP2B, member of RAS oncogene family): single-cell sequencing (PMID 28622514)
- CST7 (cystatin F): single-cell sequencing (PMID 28622514)
- APMAP (adipocyte plasma membrane associated protein): single-cell sequencing (PMID 28622514)
- PLEKHA1 (pleckstrin homology domain containing A1): single-cell sequencing (PMID 28622514)
- GZMA (granzyme A): single-cell sequencing (PMID 28622514)
- RAP1B (RAP1B, member of RAS oncogene family): single-cell sequencing (PMID 28622514)
- CHST12 (carbohydrate sulfotransferase 12): single-cell sequencing (PMID 28622514)
- SYNE1 (spectrin repeat containing nuclear envelope protein 1): single-cell sequencing (PMID 28622514)
- MYBL1 (MYB proto-oncogene like 1): single-cell sequencing (PMID 28622514)
- FCRL6 (Fc receptor like 6): single-cell sequencing (PMID 28622514)
- SPN (sialophorin): single-cell sequencing (PMID 28622514)
- GZMB (granzyme B): single-cell sequencing (PMID 28622514)
- PRF1 (perforin 1): single-cell sequencing (PMID 28622514)
- ABI3 (ABI family member 3): single-cell sequencing (PMID 28622514)
- CCL5 (C-C motif chemokine ligand 5): single-cell sequencing (PMID 28622514)
- C12orf75 (chromosome 12 open reading frame 75): single-cell sequencing (PMID 28622514)
- ARL4C (ARF like GTPase 4C): single-cell sequencing (PMID 28622514)
- TM4SF19 (transmembrane 4 L six family member 19): single-cell sequencing (PMID 28622514)
- TTC38 (tetratricopeptide repeat domain 38): single-cell sequencing (PMID 28622514)
- LLGL2 (LLGL scribble cell polarity complex component 2): single-cell sequencing (PMID 28622514)
- ADGRG1 (adhesion G protein-coupled receptor G1): single-cell sequencing (PMID 28622514)
- TARP (TCR gamma alternate reading frame protein): single-cell sequencing (PMID 28622514)
- CD300A (CD300a molecule): single-cell sequencing (PMID 28622514)
- PTPN4 (protein tyrosine phosphatase non-receptor type 4): single-cell sequencing (PMID 28622514)
- ZEB2-AS1 (ZEB2 antisense RNA 1): single-cell sequencing (PMID 28622514)
- EFHD2 (EF-hand domain family member D2): single-cell sequencing (PMID 28622514)
- GNLY (granulysin): single-cell sequencing (PMID 28622514)
- OSBPL5 (oxysterol binding protein like 5): single-cell sequencing (PMID 28622514)
- FGFBP2 (fibroblast growth factor binding protein 2): single-cell sequencing (PMID 28622514)
- ZNF683 (zinc finger protein 683): single-cell sequencing (PMID 28622514)
- PLEKHG3 (pleckstrin homology and RhoGEF domain containing G3): single-cell sequencing (PMID 28622514)
- PROK2 (prokineticin 2): single-cell sequencing (PMID 28622514)
- NPRL2 (NPR2 like, GATOR1 complex subunit): single-cell sequencing (PMID 28622514)
- ARL5A (ARF like GTPase 5A): single-cell sequencing (PMID 28622514)
- MYO1F (myosin IF): single-cell sequencing (PMID 28622514)
- PAFAH2 (platelet activating factor acetylhydrolase 2): single-cell sequencing (PMID 28622514)
- RASSF1 (Ras association domain family member 1): single-cell sequencing (PMID 28622514)
- PLEK (pleckstrin): single-cell sequencing (PMID 28622514)
- SYNE2 (spectrin repeat containing nuclear envelope protein 2): single-cell sequencing (PMID 28622514)
- AGPAT4 (1-acylglycerol-3-phosphate O-acyltransferase 4): single-cell sequencing (PMID 28622514)
- SAMD3 (sterile alpha motif domain containing 3): single-cell sequencing (PMID 28622514)
- TM4SF19-DYNLT2B (TM4SF19-DYNLT2B readthrough (NMD candidate)): reported as TM4SF19-TCTEX1D2; single-cell sequencing (PMID 28622514)
- SLAMF7 (SLAM family member 7): single-cell sequencing (PMID 28622514)
- LGR6 (leucine rich repeat containing G protein-coupled receptor 6): single-cell sequencing (PMID 28622514)
- LITAF (lipopolysaccharide induced TNF factor): single-cell sequencing (PMID 28622514)
- ADGRG5 (adhesion G protein-coupled receptor G5): single-cell sequencing (PMID 28622514)
- S1PR5 (sphingosine-1-phosphate receptor 5): single-cell sequencing (PMID 28622514)
